regulation of response to reactive oxygen species
Homo sapiens, miEAA, miRPathDB GO Biological process mature

microRNAs (6):
- hsa-miR-223-3p
- hsa-miR-3927-5p
- hsa-miR-1179
- hsa-miR-34a-5p
- hsa-miR-27a-3p
- hsa-miR-133b
